Late oligodendrocyte, Brain, Medulloblastoma
Mus musculus, CellMarker 2.0

Papers: Enhancing CDK4/6 inhibitor therapy for medulloblastoma using nanoparticle delivery and scRNA-seq-guided combination with sapanisertib. Science advances 2022 (PMID 35080986)
Tissue: Brain
Condition: Medulloblastoma

Marker genes (2):
- Mog (myelin oligodendrocyte glycoprotein): experiment (PMID 35080986)
- Mag (myelin-associated glycoprotein): experiment (PMID 35080986)
